Gene list: Intraocular melanoma
Species: Homo sapiens
Database: Enrichr library Rare Diseases GeneRIF Gene Lists
Set type: genes associated with a disease
Resource: https://www.ncbi.nlm.nih.gov/gene/about-generif

Genes (50):
- TRPV1 (transient receptor potential cation channel subfamily V member 1)
- HIC1 (HIC ZBTB transcriptional repressor 1)
- P2RX7 (purinergic receptor P2X 7)
- BRCA2 (BRCA2 DNA repair associated)
- ANXA2R (annexin A2 receptor)
- PMAIP1 (phorbol-12-myristate-13-acetate-induced protein 1)
- PERP (p53 apoptosis effector related to PMP22)
- MCL1 (MCL1 apoptosis regulator, BCL2 family member)
- BRCA1 (BRCA1 DNA repair associated)
- MMP9 (matrix metallopeptidase 9)
- HMGB1 (high mobility group box 1)
- MIR296 (microRNA 296)
- NOS2 (nitric oxide synthase 2)
- FN1 (fibronectin 1)
- CCR7 (C-C motif chemokine receptor 7)
- RASSF1 (Ras association domain family member 1)
- PAUPAR (PAX6 upstream antisense RNA)
- PEBP1 (phosphatidylethanolamine binding protein 1)
- MDM2 (MDM2 proto-oncogene)
- MCAM (melanoma cell adhesion molecule)
- CDK4 (cyclin dependent kinase 4)
- IDH1 (isocitrate dehydrogenase (NADP(+)) 1)
- CFLAR (CASP8 and FADD like apoptosis regulator)
- RELA (RELA proto-oncogene, NF-kB subunit)
- EIF1AX (eukaryotic translation initiation factor 1A X-linked)
- TRPM1 (transient receptor potential cation channel subfamily M member 1)
- NFKBIA (NFKB inhibitor alpha)
- FOXO3 (forkhead box O3)
- ICAM1 (intercellular adhesion molecule 1)
- RB1 (RB transcriptional corepressor 1)
- TP53 (tumor protein p53)
- GNA11 (G protein subunit alpha 11)
- GNAQ (G protein subunit alpha q)
- FOXCUT (FOXC1 upstream transcript)
- CANT1 (calcium activated nucleotidase 1)
- ABCB1 (ATP binding cassette subfamily B member 1)
- TRPM8 (transient receptor potential cation channel subfamily M member 8)
- NME1 (NME/NM23 nucleoside diphosphate kinase 1)
- MIRLET7B (microRNA let-7b)
- ARPC1B (actin related protein 2/3 complex subunit 1B)
- PARK7 (Parkinsonism associated deglycase)
- CXCR4 (C-X-C motif chemokine receptor 4)
- MMP2 (matrix metallopeptidase 2)
- TRPA1 (transient receptor potential cation channel subfamily A member 1)
- MLANA (melan-A)
- BAP1 (BRCA1 associated deubiquitinase 1)
- CDKN2A (cyclin dependent kinase inhibitor 2A)
- ADAM10 (ADAM metallopeptidase domain 10)
- BRAF (B-Raf proto-oncogene, serine/threonine kinase)
- PRAME (PRAME nuclear receptor transcriptional regulator)
